PD082107
Homo sapiens, Probes & Drugs

Targets (4):
- CTSB (cathepsin B): biochemical pActivity 5.94
- CTSS (cathepsin S): biochemical pActivity 6.44
- CTSL (cathepsin L): biochemical pActivity 5.83
- CTSK (cathepsin K): biochemical pActivity 9.7
